Organism: Homo sapiens
Source: Harmonizome dataset DISEASES Text-mining Gene-Disease Association Evidence Scores
Set type: disease
Association: gene-disease associations from automated text-mining of biomedical literature
Measurement: association by text-mining

Genes (16):
- CD99 (CD99 molecule (Xg blood group))
- EWSR1 (EWS RNA binding protein 1)
- ENO2 (enolase 2)
- FLI1 (Fli-1 proto-oncogene, ETS transcription factor)
- ETV1 (ETS variant transcription factor 1)
- ETV4 (ETS variant transcription factor 4)
- B3GAT1 (beta-1,3-glucuronyltransferase 1)
- SCN2A (sodium voltage-gated channel alpha subunit 2)
- MYOG (myogenin)
- PTPRC (protein tyrosine phosphatase receptor type C)
- EIF2AK3 (eukaryotic translation initiation factor 2 alpha kinase 3)
- ADA (adenosine deaminase)
- THY1 (Thy-1 cell surface antigen)
- SYP (synaptophysin)
- FGF2 (fibroblast growth factor 2)
- HLA-A (major histocompatibility complex, class I, A)

Gene list: askin's tumor
